# GO0032330 regulation of chondrocyte differentiation

Organism: Mus musculus
Source: miEAA, miRWalk GO mature

microRNAs (5):
mmu-miR-122-5p, mmu-miR-297a-5p, mmu-miR-155-5p, mmu-miR-425-5p, mmu-miR-9-5p
